Curated Gene Ontology annotations of one organism
Evidence codes: EXP inferred from experiment; IC inferred by curator; IDA direct assay; IGI genetic interaction; IMP mutant phenotype; IPI physical interaction; ISS sequence or structural similarity

2-(3-amino-3-carboxypropyl)histidine synthase complex (cellular component, GO:0120513)
- DPH2 (2-(3-amino-3-carboxypropyl)histidine synthase subunit 2): part of, ISS
- DPH1 (2-(3-amino-3-carboxypropyl)histidine synthase subunit 1): part of, ISS

Golgi membrane (cellular component, GO:0000139)
- ATG9 (Autophagy-related protein 9): located in, ISS
- YOP1 (Protein YOP1): located in, ISS
- CNL04830 (Solute carrier family 35 (UDP-sugar transporter), member A1/2/3): located in, IDA PMID:27496760

Ndc80 complex (cellular component, GO:0031262)
- SPC25 (Probable kinetochore protein SPC25): part of, ISS
- NUF2 (Probable kinetochore protein NUF2): part of, ISS
- NDC80 (Probable kinetochore protein NDC80): part of, ISS

Prp19 complex (cellular component, GO:0000974)
- CWC2 (Pre-mRNA-splicing factor CWC2): part of, ISS

Set1C/COMPASS complex (cellular component, GO:0048188)
- SET1 (Histone-lysine N-methyltransferase, H3 lysine-4 specific): part of, ISS

chromosome (cellular component, GO:0005694)
- SPT6 (Transcription elongation factor SPT6): located in, ISS
- SET5 (Histone-lysine N-methyltransferase SET5): located in, ISS
- ESA1 (Histone acetyltransferase ESA1): located in, ISS
- RAD5 (DNA-dependent ATPase/E3 ubiquitin-protein ligase RAD5): located in, ISS

cytoplasm (cellular component, GO:0005737)
- DPH2: located in, ISS
- PNO1 (Pre-rRNA-processing protein PNO1): located in, ISS
- GLC3 (1,4-alpha-glucan-branching enzyme): located in, ISS
- RMT2 (Protein arginine N-methyltransferase 2): located in, ISS
- SET5: located in, ISS
- CNF02430 (Acyl-protein thioesterase 1): located in, ISS
- BUD32 (EKC/KEOPS complex subunit BUD32): located in, ISS
- ATG26 (Sterol 3-beta-glucosyltransferase): located in, ISS
- DPH1: located in, ISS
- SFH5 (Phosphatidylinositol transfer protein SFH5): located in, ISS
- DUS3 (tRNA-dihydrouridine(47) synthase [NAD(P)(+)]): located in, ISS
- ATG1 (Serine/threonine-protein kinase ATG1): located in, ISS
- ATG4 (Cysteine protease ATG4): located in, ISS
- TRM10 (tRNA (guanine(9)-N1)-methyltransferase): located in, ISS

cytoplasmic vesicle membrane (cellular component, GO:0030659)
- ATG9: located in, ISS

cytosol (cellular component, GO:0005829)
- NCS6 (Cytoplasmic tRNA 2-thiolation protein 1): located in, ISS

endoplasmic reticulum membrane (cellular component, GO:0005789)
- ALG14 (UDP-N-acetylglucosamine transferase subunit ALG14): located in, ISS
- ALG3 (Dol-P-Man:Man(5)GlcNAc(2)-PP-Dol alpha-1,3-mannosyltransferase): located in, ISS
- SFH5: located in, ISS
- ATG9: located in, ISS
- ATG2 (Autophagy-related protein 2): located in, ISS
- YOP1: located in, ISS
- TSC10 (3-ketodihydrosphingosine reductase TSC10): located in, ISS

endosome membrane (cellular component, GO:0010008)
- SNX4 (Sorting nexin-4): located in, ISS

membrane (cellular component, GO:0016020)
- ATG26: located in, ISS

mitochondrial inner membrane (cellular component, GO:0005743)
- TIM22 (Mitochondrial import inner membrane translocase subunit TIM22): located in, ISS
- COX16 (Cytochrome c oxidase assembly protein COX16, mitochondrial): located in, ISS
- ATM1 (Iron-sulfur clusters transporter ATM1, mitochondrial): located in, ISS

mitochondrial intermembrane space (cellular component, GO:0005758)
- COX19 (Cytochrome c oxidase assembly protein COX19): located in, ISS
- CCP1 (Cytochrome c peroxidase, mitochondrial): located in, ISS

mitochondrial matrix (cellular component, GO:0005759)
- CNB04080 (Succinate dehydrogenase assembly factor 3, mitochondrial): located in, ISS
- CCP1: located in, ISS
- CAF17 (Iron-sulfur cluster assembly factor IBA57 homolog, mitochondrial): located in, ISS
- CNA04680 (Succinate dehydrogenase assembly factor 2, mitochondrial): located in, ISS
- TSF1 (Elongation factor Ts, mitochondrial): located in, ISS
- ETF1 (Electron transfer flavoprotein subunit alpha, mitochondrial): located in, ISS

mitochondrial outer membrane (cellular component, GO:0005741)
- CBR1 (NADH-cytochrome b5 reductase 1): located in, ISS
- GEM1 (Mitochondrial Rho GTPase 1): located in, ISS

nuclear membrane (cellular component, GO:0031965)
- ALG14: located in, ISS

nucleus (cellular component, GO:0005634)
- SSA1 (Transcriptional coregulator SSA1): located in, IDA PMID:17040492
- CYP8 (Peptidyl-prolyl cis-trans isomerase-like 2): located in, ISS
- RIM101 (pH-response transcription factor pacC/RIM101): part of, IDA PMID:20174553
- SPT6: located in, ISS
- FPR4 (FK506-binding protein 4): located in, ISS
- LIG4 (DNA ligase 4): located in, ISS
- RMT2: located in, ISS
- SET5: located in, ISS
- CNF02430: located in, ISS
- ESA1: located in, ISS
- BUD32: located in, ISS
- HSF1 (Heat shock transcription factor): located in, IC PMID:17040492
- RAD5: located in, ISS
- CNA02450 (Aspartate-semialdehyde dehydrogenase): located in, ISS
- DUS3: located in, ISS
- SPC25: located in, ISS
- TRM6 (tRNA (adenine(58)-N(1))-methyltransferase non-catalytic subunit TRM6): located in, ISS
- TRM61 (tRNA (adenine(58)-N(1))-methyltransferase catalytic subunit TRM61): located in, ISS
- RAI1 (Decapping nuclease RAI1): located in, ISS
- ATG4: located in, ISS
- TRM10: located in, ISS

phagophore assembly site (cellular component, GO:0000407)
- ATG4: located in, ISS

phagophore assembly site membrane (cellular component, GO:0034045)
- ATG9: located in, ISS
- SNX4: located in, ISS
- ATG2: located in, ISS
- ATG1: located in, ISS

proteasome core complex, beta-subunit complex (cellular component, GO:0019774)
- CNF01080 (Proteasome subunit beta): part of, ISS

vacuolar membrane (cellular component, GO:0005774)
- ATG8 (Autophagy-related protein 8): located in, ISS
- PPN1 (Endopolyphosphatase): located in, ISS
- VMA9 (V-type proton ATPase subunit e): located in, ISS

DNA-templated transcription (biological process, GO:0006351)
- RIM101: involved in, IMP PMID:20174553

L-homoserine biosynthetic process (biological process, GO:0009090)
- CNA02450: involved in, IDA PMID:26527262

L-threonine biosynthetic process (biological process, GO:0009088)
- CNA02450: involved in, IDA PMID:26527262

UDP-galactose transmembrane import into Golgi lumen (biological process, GO:0097624)
- CNL04830: involved in, IDA PMID:27496760

capsule polysaccharide biosynthetic process (biological process, GO:0045227)
- CXT1 (Beta-1,2-xylosyltransferase 1): involved in, IMP PMID:18347023

cytoplasmic translational elongation (biological process, GO:0002182)
- TEF3 (Elongation factor 3): involved in, IGI with UniProtKB:P16521 PMID:11244063

double-strand break repair via classical nonhomologous end joining (biological process, GO:0097680)
- LIG4: involved in, ISS

error-free postreplication DNA repair (biological process, GO:0042275)
- RAD5: involved in, ISS

glycosphingolipid biosynthetic process (biological process, GO:0006688)
- CXT1: involved in, IMP PMID:18676952

iron-sulfur cluster assembly (biological process, GO:0016226)
- NAR1 (Cytosolic Fe-S cluster assembly factor NAR1): involved in, ISS

mRNA cis splicing, via spliceosome (biological process, GO:0045292)
- CWC2: involved in, ISS

mitochondrial electron transport, succinate to ubiquinone (biological process, GO:0006121)
- CNA04680: involved in, ISS

mitotic sister chromatid biorientation (biological process, GO:1990758)
- NDC80: involved in, ISS

positive regulation of RNA splicing (biological process, GO:0033120)
- CWC2: involved in, ISS

positive regulation of cell cycle (biological process, GO:0045787)
- CWC2: involved in, ISS

proteasomal ubiquitin-independent protein catabolic process (biological process, GO:0010499)
- CNF01080: involved in, ISS

proteasome-mediated ubiquitin-dependent protein catabolic process (biological process, GO:0043161)
- CNF01080: involved in, ISS

protein histidyl modification to diphthamide (biological process, GO:0017183)
- CBR1: involved in, ISS
- DPH2: involved in, ISS
- DPH3 (Diphthamide biosynthesis protein 3): involved in, ISS
- DPH1: involved in, ISS

protein-FAD linkage (biological process, GO:0018293)
- CNA04680: involved in, ISS

rRNA processing (biological process, GO:0006364)
- GRC3 (Polynucleotide 5'-hydroxyl-kinase GRC3): involved in, ISS

regulation of protein import into nucleus (biological process, GO:0042306)
- RIM20 (pH-response regulator protein palA/RIM20): involved in, IMP PMID:20174553

replication fork reversal (biological process, GO:0071932)
- RAD5: involved in, ISS

sphingolipid biosynthetic process (biological process, GO:0030148)
- TSC10: involved in, ISS

spliceosomal snRNP assembly (biological process, GO:0000387)
- CWC2: involved in, ISS

sporocarp development involved in asexual reproduction (biological process, GO:0000905)
- CNB01190 (Clampless protein 1): involved in, IMP PMID:17993575

sporocarp development involved in sexual reproduction (biological process, GO:0000909)
- CNB01190: involved in, IMP PMID:17993575

tRNA thio-modification (biological process, GO:0034227)
- NCS6: involved in, ISS

tRNA wobble base 5-methoxycarbonylmethyl-2-thiouridinylation (biological process, GO:0002926)
- CBR1: involved in, ISS
- DPH3: involved in, ISS

tRNA wobble uridine modification (biological process, GO:0002098)
- NCS6: involved in, ISS

transcription initiation-coupled chromatin remodeling (biological process, GO:0045815)
- SWR1 (Chromatin remodeling protein SWR1): involved in, ISS

translesion synthesis (biological process, GO:0019985)
- RAD5: involved in, ISS

1,4-alpha-glucan branching enzyme activity (molecular function, GO:0003844)
- GLC3: enables, ISS

2-(3-amino-3-carboxypropyl)histidine synthase activity (molecular function, GO:0090560)
- DPH2: contributes to, ISS
- DPH1: enables, ISS; contributes to, ISS

3-dehydrosphinganine reductase activity (molecular function, GO:0047560)
- TSC10: enables, ISS

4 iron, 4 sulfur cluster binding (molecular function, GO:0051539)
- DPH2: enables, ISS
- DPH1: enables, ISS

ATP hydrolysis activity (molecular function, GO:0016887)
- TEF3: enables, EXP PMID:11244063
- RAD5: enables, ISS
- SWR1: enables, ISS
- RRP3 (ATP-dependent rRNA helicase RRP3): enables, ISS
- INO80 (Chromatin-remodeling ATPase INO80): enables, ISS
- SPB4 (ATP-dependent rRNA helicase SPB4): enables, ISS

ATP-dependent H2AZ histone chaperone activity (molecular function, GO:0140849)
- SWR1: enables, ISS

ATP-dependent activity, acting on DNA (molecular function, GO:0008094)
- RAD5: enables, ISS

DNA ligase (ATP) activity (molecular function, GO:0003910)
- LIG4: enables, ISS

DNA polymerase activity (molecular function, GO:0034061)
- POL2 (DNA polymerase epsilon catalytic subunit A): enables, ISS

DNA-binding transcription factor activity (molecular function, GO:0003700)
- HSF1: enables, IDA (has input UniProtKB:Q5KEA0; happens during cellular response to glucose starvation) PMID:17040492

GMP synthase (glutamine-hydrolyzing) activity (molecular function, GO:0003922)
- GUA1 (GMP synthase [glutamine-hydrolyzing]): enables, ISS

GTPase activity (molecular function, GO:0003924)
- RAS1 (Ras-like protein): enables, ISS
- CNB04680 (GPN-loop GTPase 3): enables, ISS

NADH dehydrogenase activity (molecular function, GO:0003954)
- CBR1: enables, ISS

NADPH binding (molecular function, GO:0070402)
- TSC10: enables, IDA PMID:37285720

RNA NAD+-cap (NAD+-forming) hydrolase activity (molecular function, GO:0110152)
- RAI1: enables, ISS

RNA binding (molecular function, GO:0003723)
- SET1: enables, ISS

U6 snRNA binding (molecular function, GO:0017070)
- CWC2: enables, ISS

UDP-galactose transmembrane transporter activity (molecular function, GO:0005459)
- CNL04830: enables, IDA PMID:27496760

UDP-glucose:hexose-1-phosphate uridylyltransferase activity (molecular function, GO:0008108)
- GAL7 (Galactose-1-phosphate uridylyltransferase): enables, ISS

UDP-xylosyltransferase activity (molecular function, GO:0035252)
- CXT1: enables, IDA PMID:17430900; enables, IMP PMID:18347023; enables, IMP PMID:18676952

aspartate-semialdehyde dehydrogenase (NADP+) activity (molecular function, GO:0004073)
- CNA02450: enables, IDA PMID:26527262; enables, EXP PMID:29608391

chitin deacetylase activity (molecular function, GO:0004099)
- CDA3 (Chitin deacetylase 3): enables, ISS

cytochrome-b5 reductase activity, acting on NAD(P)H (molecular function, GO:0004128)
- CBR1: enables, ISS

cytochrome-b5 reductase activity, acting on NADH (molecular function, GO:0090524)
- CBR1: enables, ISS

cytochrome-c peroxidase activity (molecular function, GO:0004130)
- CCP1: enables, ISS

dol-P-Man:Man(5)GlcNAc(2)-PP-Dol alpha-1,3-mannosyltransferase activity (molecular function, GO:0052925)
- ALG3: enables, ISS

endopolyphosphatase activity (molecular function, GO:0000298)
- PPN1: enables, ISS

ferrous iron binding (molecular function, GO:0008198)
- DPH3: enables, ISS

histone H3K4 trimethyltransferase activity (molecular function, GO:0140999)
- SET1: enables, ISS

histone acetyltransferase activity (molecular function, GO:0004402)
- ESA1: enables, ISS

histone methyltransferase activity (molecular function, GO:0042054)
- SET5: enables, ISS

iron chaperone activity (molecular function, GO:0034986)
- DPH3: enables, ISS

iron-sulfur cluster binding (molecular function, GO:0051536)
- NAR1: enables, ISS

mRNA dihydrouridine synthase activity (molecular function, GO:0106414)
- DUS3: enables, ISS

microtubule binding (molecular function, GO:0008017)
- NUF2: enables, ISS
- NDC80: enables, ISS

palmitoyl-(protein) hydrolase activity (molecular function, GO:0008474)
- CNF02430: enables, ISS

peptide 2-hydroxyisobutyryltransferase activity (molecular function, GO:0106226)
- ESA1: enables, ISS

peptide crotonyltransferase activity (molecular function, GO:0140064)
- ESA1: enables, ISS

peptidyl-prolyl cis-trans isomerase activity (molecular function, GO:0003755)
- FPR4: enables, ISS

poly(A) RNA polymerase activity (molecular function, GO:1990817)
- CID14 (Poly(A) RNA polymerase CID14): enables, ISS

polynucleotide 5'-hydroxyl-kinase activity (molecular function, GO:0051731)
- GRC3: enables, ISS

pre-mRNA binding (molecular function, GO:0036002)
- CWC2: enables, ISS

protein binding (molecular function, GO:0005515)
- TSC10: enables, IPI with UniProtKB:P0CR36 PMID:37285720

protein serine kinase activity (molecular function, GO:0106310)
- BUD32: enables, ISS
- HOG1 (Mitogen-activated protein kinase HOG1): enables, ISS
- ATG1: enables, ISS

protein-lysine-acetyltransferase activity (molecular function, GO:0061733)
- ESA1: enables, ISS
- HAT1 (Histone acetyltransferase type B catalytic subunit): enables, ISS

sequence-specific DNA binding (molecular function, GO:0043565)
- HSF1: enables, IDA (has input SO:0001850; happens during cellular response to glucose starvation) PMID:17040492

sterol 3-beta-glucosyltransferase activity (molecular function, GO:0016906)
- ATG26: enables, ISS

tRNA (guanosine(9)-N1)-methyltransferase activity (molecular function, GO:0052905)
- TRM10: enables, ISS

tRNA binding (molecular function, GO:0000049)
- NCS6: enables, ISS

transcription coregulator activity (molecular function, GO:0003712)
- SSA1: enables, IDA (has input UniProtKB:Q5KEA0; happens during cellular response to glucose starvation) PMID:17040492

translation elongation factor activity (molecular function, GO:0003746)
- TEF3: enables, IDA PMID:11244063; enables, IGI with UniProtKB:P16521 PMID:11244063

ubiquitin protein ligase activity (molecular function, GO:0061630)
- CYP8: enables, ISS
- RAD5: enables, ISS

Organism: Cryptococcus deneoformans JEC21
